Organism: Rattus norvegicus
Source: NCI-Nature Pathway Interaction Database, Enrichment Map gene sets
Note: members projected from human orthologs

Genes (31):
- Abi1 (abl-interactor 1)
- Afdn (afadin, adherens junction formation factor)
- Akt1 (AKT serine/threonine kinase 1)
- Ap1m1 (adaptor related protein complex 1 subunit mu 1)
- Arf6 (ARF GTPase 6)
- Ccnd1 (cyclin D1)
- Cdh1 (cadherin 1)
- Crk (CRK proto-oncogene, adaptor protein)
- Ctnna1 (catenin alpha 1)
- Ctnnb1 (catenin beta 1)
- Ctnnd1 (catenin delta 1)
- Cttn (cortactin)
- Dlg1 (discs large MAGUK scaffold protein 1)
- Enah (ENAH, actin regulator)
- Iqgap1 (IQ motif containing GTPase activating protein 1)
- Itgb7 (integrin subunit beta 7)
- Jup (junction plakoglobin)
- Klhl20 (kelch-like family member 20)
- Nckap1 (NCK-associated protein 1)
- Nme1 (NME/NM23 nucleoside diphosphate kinase 1)
- Pik3r1 (phosphoinositide-3-kinase regulatory subunit 1)
- Pip5k1c (phosphatidylinositol-4-phosphate 5-kinase type 1 gamma)
- Rac1 (Rac family small GTPase 1)
- Rap1a (RAP1A, member of RAS oncogene family)
- Rap1b (RAP1B, member of RAS oncogene family)
- Rhoa (ras homolog family member A)
- Src (SRC proto-oncogene, non-receptor tyrosine kinase)
- Tiam1 (TIAM Rac1 associated GEF 1)
- Tjp1 (tight junction protein 1)
- Vav2 (vav guanine nucleotide exchange factor 2)
- Wasf2 (WASP family member 2)

Pathway: E-cadherin signaling in the nascent adherens junction
